# Heart-cardiac Endothelial Cell

Organism: Homo sapiens
Source: Enrichr library Tabula Sapiens
Set type: marker genes of a cell type
Resource: https://tabula-sapiens-portal.ds.czbiohub.org/

Genes (100):
ACTG1, ATP5F1E, B2M, CALM1, CAV1, CAVIN2, CD36, CD59, CD74, EEF1A1, EIF1, ENG, EPAS1, F8, FABP4, FABP5, FAU, FLT1, FTH1, FTL, GNG11, GSN, HLA-B, HLA-E, HSP90B1,
ID1, ID3, IFI27, IFITM2, IFITM3, ITM2B, LGALS3, MT-ATP6, MT-CO1, MT-CO2, MT-CO3, MT-CYB, MT-ND1, MT-ND2, MT-ND3, MT-ND4, MT-ND5, MT2A, MYL6, NHERF2, PTMA, RGCC, RNASE1, RPL11, RPL18A,
RPL19, RPL21, RPL26, RPL28, RPL29, RPL3, RPL30, RPL32, RPL34, RPL35A, RPL36, RPL37, RPL37A, RPL39, RPL41, RPL8, RPL9, RPLP1, RPLP2, RPS14, RPS15, RPS15A, RPS18, RPS19, RPS21,
RPS23, RPS24, RPS27, RPS27A, RPS28, RPS29, RPS3, RPS3A, RPS6, RPS7, RPS8, S100A10, S100A11, S100A6, SERF2, SPARCL1, STOM, TIMP3, TM4SF1, TMSB10, TMSB4X, TPT1, TXNIP, VIM, VWF
